# Autosomal recessive hypohidrotic ectodermal dysplasia ORPHA:248

Organism: Homo sapiens
Source: Enrichr library Orphanet Augmented 2021
Set type: genes associated with a disease
Resource: http://www.orphadata.org/

Genes (104):
- LSR (lipolysis stimulated lipoprotein receptor)
- TRAV5 (T cell receptor alpha variable 5)
- TRBV14 (T cell receptor beta variable 14)
- TMEM79 (transmembrane protein 79)
- EDAR (ectodysplasin A receptor)
- ZC3H12A (zinc finger CCCH-type containing 12A)
- BIK (BCL2 interacting killer)
- TRAV14DV4 (T cell receptor alpha variable 14/delta variable 4)
- LGALS9B (galectin 9B)
- MAPK13 (mitogen-activated protein kinase 13)
- OASL (2'-5'-oligoadenylate synthetase like)
- TRAV19 (T cell receptor alpha variable 19)
- TRAV41 (T cell receptor alpha variable 41)
- TRAV35 (T cell receptor alpha variable 35)
- LCK (LCK proto-oncogene, Src family tyrosine kinase)
- IKBKE (inhibitor of nuclear factor kappa B kinase subunit epsilon)
- DENND1C (DENN domain containing 1C)
- TRAV6 (T cell receptor alpha variable 6)
- SKAP1 (src kinase associated phosphoprotein 1)
- TRAV20 (T cell receptor alpha variable 20)
- DEF6 (DEF6 guanine nucleotide exchange factor)
- LCN2 (lipocalin 2)
- SYTL1 (synaptotagmin like 1)
- TRAV29DV5 (T cell receptor alpha variable 29/delta variable 5)
- TRBV30 (T cell receptor beta variable 30)
- PTPN6 (protein tyrosine phosphatase non-receptor type 6)
- ISG20 (interferon stimulated exonuclease gene 20)
- TMEM102 (transmembrane protein 102)
- TRAV27 (T cell receptor alpha variable 27)
- MPZL3 (myelin protein zero like 3)
- SH2D3A (SH2 domain containing 3A)
- TRAV17 (T cell receptor alpha variable 17)
- ETV7 (ETS variant transcription factor 7)
- PSD4 (pleckstrin and Sec7 domain containing 4)
- TRAV4 (T cell receptor alpha variable 4)
- KDF1 (keratinocyte differentiation factor 1)
- LAMP3 (lysosome associated membrane protein 3)
- ICOS (inducible T cell costimulator)
- CASP1P2 (caspase 1 pseudogene 2)
- SYNGR2 (synaptogyrin 2)
- SCAMP2 (secretory carrier membrane protein 2)
- CD3E (CD3 epsilon subunit of T-cell receptor complex)
- HCAR2 (hydroxycarboxylic acid receptor 2)
- TRBV15 (T cell receptor beta variable 15)
- SPINT1 (serine peptidase inhibitor, Kunitz type 1)
- LITAF (lipopolysaccharide induced TNF factor)
- TRBV18 (T cell receptor beta variable 18)
- HCAR3 (hydroxycarboxylic acid receptor 3)
- PRKD2 (protein kinase D2)
- FCMR (Fc mu receptor)
- FOXP3 (forkhead box P3)
- KLHDC7B (kelch domain containing 7B)
- SH2D2A (SH2 domain containing 2A)
- TNFRSF18 (TNF receptor superfamily member 18)
- TAP1 (transporter 1, ATP binding cassette subfamily B member)
- TTC22 (tetratricopeptide repeat domain 22)
- DTX2 (deltex E3 ubiquitin ligase 2)
- TRAV16 (T cell receptor alpha variable 16)
- TRAV23DV6 (T cell receptor alpha variable 23/delta variable 6)
- AQP3 (aquaporin 3 (Gill blood group))
- NOD2 (nucleotide binding oligomerization domain containing 2)
- TRDV1 (T cell receptor delta variable 1)
- MYD88 (MYD88 innate immune signal transduction adaptor)
- TRAV3 (T cell receptor alpha variable 3)
- CRYBG2 (crystallin beta-gamma domain containing 2)
- DENND2D (DENN domain containing 2D)
- RPS6KA1 (ribosomal protein S6 kinase A1)
- TRAV10 (T cell receptor alpha variable 10)
- ZBED2 (zinc finger BED-type containing 2)
- ITGB7 (integrin subunit beta 7)
- DAPP1 (dual adaptor of phosphotyrosine and 3-phosphoinositides 1)
- PSME1 (proteasome activator subunit 1)
- UBASH3A (ubiquitin associated and SH3 domain containing A)
- TRBV2 (T cell receptor beta variable 2)
- PI3 (peptidase inhibitor 3)
- TRBV19 (T cell receptor beta variable 19)
- IL1RN (interleukin 1 receptor antagonist)
- EDARADD (EDAR associated via death domain)
- WNT10A (Wnt family member 10A)
- ADAM8 (ADAM metallopeptidase domain 8)
- CXCR3 (C-X-C motif chemokine receptor 3)
- TRADD (TNFRSF1A associated via death domain)
- TRAV25 (T cell receptor alpha variable 25)
- RASSF7 (Ras association domain family member 7)
- SIRPG (signal regulatory protein gamma)
- IL23A (interleukin 23 subunit alpha)
- LYPD3 (LY6/PLAUR domain containing 3)
- GCSAM (germinal center associated signaling and motility)
- TC2N (tandem C2 domains, nuclear)
- LPAR2 (lysophosphatidic acid receptor 2)
- VAMP8 (vesicle associated membrane protein 8)
- ANO9 (anoctamin 9)
- TRAV24 (T cell receptor alpha variable 24)
- SH3BP1 (SH3 domain binding protein 1)
- CSTB (cystatin B)
- KRT5 (keratin 5)
- TRAV2 (T cell receptor alpha variable 2)
- TRBV9 (T cell receptor beta variable 9)
- FAM110A (family with sequence similarity 110 member A)
- S100A11 (S100 calcium binding protein A11)
- TRAV21 (T cell receptor alpha variable 21)
- LGALS9C (galectin 9C)
- CIB1 (calcium and integrin binding 1)
- STXBP2 (syntaxin binding protein 2)
